Organism: Homo sapiens
Source: Enrichr library PFOCR Pathways 2023
Set type: genes read from a pathway figure of a published paper
Resource: https://pfocr.wikipathways.org/

Genes (12):
- COL1A1 (collagen type I alpha 1 chain)
- TGFBR1 (transforming growth factor beta receptor 1)
- PTEN (phosphatase and tensin homolog)
- SMAD2 (SMAD family member 2)
- IL6 (interleukin 6)
- SPRY1 (sprouty RTK signaling antagonist 1)
- SMAD3 (SMAD family member 3)
- COL1A2 (collagen type I alpha 2 chain)
- STAT3 (signal transducer and activator of transcription 3)
- TGFB1 (transforming growth factor beta 1)
- SRF (serum response factor)
- FOS (Fos proto-oncogene, AP-1 transcription factor subunit)

Gene list: PMC7281690 F2
Study: PMC7281690
